# stage, neuroblastoma

Organism: Homo sapiens
Source: Enrichr library DisGeNET
Set type: genes associated with a disease
Resource: https://www.disgenet.org

Genes (26):
ATF4, ATM, ATRX, CASP8, CD44, CD81, CDKN2D, DDX1, DFFA, FOXO3, FYN, IFNG, MYCN, NCAM1, NME1, PTCH1, PTCH2, PTPRC, SDHD, SESN3, SLC1A5, SMARCD3, STAT1, TERT, TH,
TP53
